# normal growth on leptomycin B

Organism: Schizosaccharomyces pombe
Source: PomBase single-locus phenotype annotations

A phenotype in which vegetative cell population growth is normal (i.e. indistinguishable from wild type) in a medium containing leptomycin B.

Genes whose perturbation gives this phenotype (2):
- crm1 (karyopherin/importin beta family nuclear export signal receptor Crm1): crm1-RC1-6 (amino_acid_mutation, Not assayed or wild type, cell growth assay) PMID:11318103; crm1-RC1-14 (amino_acid_mutation, Not assayed or wild type, cell growth assay) PMID:11318103
- hos2 (class 1 histone deacetylase Hos2): hos2delta (deletion, cell growth assay) PMID:9781677

Identifier: FYPO:0001523
Synonyms: normal cell population growth in presence of leptomycin B; normal cell population growth on leptomycin B; normal vegetative cell population growth on leptomycin B
Parent terms: is a normal vegetative cell population growth
